non-membrane spanning protein tyrosine phosphatase activity
Gallus gallus, Gene Ontology annotations

Catalysis of the reaction: non-membrane spanning protein tyrosine phosphate + H2O = non-membrane spanning protein tyrosine + phosphate.

Identifier: GO:0004726
Parent terms: is a protein tyrosine phosphatase activity
Aspect: molecular function
Evidence codes: IBA biological aspect of ancestor; IEA electronic annotation

Genes annotated directly: enables, IBA (5):
LOC419429, PTPN1, PTPN11, PTPN2, PTPN6

Genes annotated directly: enables, IEA (5):
ACP1 DUSP22 PTPN12 PTPN22 PTPN4
